Endothelial Cell Of artery - Respiratory System
Homo sapiens, Enrichr library HuBMAP ASCTplusB augmented 2022

Set type: marker genes of a cell type
Resource: https://hubmapconsortium.github.io/ccf-asct-reporter/

Genes (104):
- ACKR1 (atypical chemokine receptor 1 (Duffy blood group))
- ADAMTSL2 (ADAMTS like 2)
- ADGRF5 (adhesion G protein-coupled receptor F5)
- APLNR (apelin receptor)
- AQP1 (aquaporin 1 (Colton blood group))
- AQP4 (aquaporin 4)
- ARHGEF15 (Rho guanine nucleotide exchange factor 15)
- BCL6B (BCL6B transcription repressor)
- BMX (BMX non-receptor tyrosine kinase)
- C7 (complement C7)
- CA3 (carbonic anhydrase 3)
- CASQ2 (calsequestrin 2)
- CCL14 (C-C motif chemokine ligand 14)
- CCL19 (C-C motif chemokine ligand 19)
- CCL21 (C-C motif chemokine ligand 21)
- CCM2L (CCM2 like scaffold protein)
- CD34 (CD34 molecule)
- CD93 (CD93 molecule)
- CDH5 (cadherin 5)
- CHRDL1 (chordin like 1)
- CLDN5 (claudin 5)
- CLEC14A (C-type lectin domain containing 14A)
- CLEC1A (C-type lectin domain family 1 member A)
- CLIC5 (CLIC family member 5)
- COL6A5 (collagen type VI alpha 5 chain)
- COL6A6 (collagen type VI alpha 6 chain)
- COX4I2 (cytochrome c oxidase subunit 4I2)
- CPA3 (carboxypeptidase A3)
- CSF2RB (colony stimulating factor 2 receptor subunit beta)
- CTSE (cathepsin E)
- CYYR1 (cysteine and tyrosine rich 1)
- DIPK2B (divergent protein kinase domain 2B)
- DKK2 (dickkopf Wnt signaling pathway inhibitor 2)
- DOCK6 (dedicator of cytokinesis 6)
- DPT (dermatopontin)
- ECSCR (endothelial cell surface expressed chemotaxis and apoptosis regulator)
- EDNRB (endothelin receptor type B)
- EFCC1 (EF-hand and coiled-coil domain containing 1)
- EFNB2 (ephrin B2)
- EGFL6 (EGF like domain multiple 6)
- EMCN (endomucin)
- ENPP2 (ectonucleotide pyrophosphatase/phosphodiesterase 2)
- ERG (ETS transcription factor ERG)
- FAM107A (family with sequence similarity 107 member A)
- FCN3 (ficolin 3)
- FHL5 (four and a half LIM domains 5)
- FLT1 (fms related receptor tyrosine kinase 1)
- FMO2 (flavin containing dimethylaniline monoxygenase 2)
- FZD4 (frizzled class receptor 4)
- GIMAP8 (GTPase, IMAP family member 8)
- GJA4 (gap junction protein alpha 4)
- GJA5 (gap junction protein alpha 5)
- GNA14 (G protein subunit alpha 14)
- GPIHBP1 (glycosylphosphatidylinositol anchored high density lipoprotein binding protein 1)
- HDC (histidine decarboxylase)
- HPGDS (hematopoietic prostaglandin D synthase)
- IGHG3 (immunoglobulin heavy constant gamma 3 (G3m marker))
- IGKC (immunoglobulin kappa constant)
- IGLC1 (immunoglobulin lambda constant 1)
- IGLC2 (immunoglobulin lambda constant 2)
- IGLV6-57 (immunoglobulin lambda variable 6-57)
- ITGA8 (integrin subunit alpha 8)
- KCNA5 (potassium voltage-gated channel subfamily A member 5)
- KCNK17 (potassium two pore domain channel subfamily K member 17)
- KDR (kinase insert domain receptor)
- KITLG (KIT ligand)
- KL (klotho)
- LDB2 (LIM domain binding 2)
- LYVE1 (lymphatic vessel endothelial hyaluronan receptor 1)
- MAGI1 (membrane associated guanylate kinase, WW and PDZ domain containing 1)
- MEOX2 (mesenchyme homeobox 2)
- MGP (matrix Gla protein)
- MMRN1 (multimerin 1)
- MYCT1 (MYC target 1)
- NAV2 (neuron navigator 2)
- PCDH17 (protocadherin 17)
- PGR (progesterone receptor)
- PIP5K1B (phosphatidylinositol-4-phosphate 5-kinase type 1 beta)
- PLVAP (plasmalemma vesicle associated protein)
- PTPRG (protein tyrosine phosphatase receptor type G)
- RAMP2 (receptor activity modifying protein 2)
- RAMP3 (receptor activity modifying protein 3)
- REM1 (RRAD and GEM like GTPase 1)
- ROBO4 (roundabout guidance receptor 4)
- RUNX1T1 (RUNX1 partner transcriptional co-repressor 1)
- RXFP1 (relaxin family peptide receptor 1)
- SCNN1B (sodium channel epithelial 1 subunit beta)
- SELP (selectin P)
- SEMA3G (semaphorin 3G)
- SFRP2 (secreted frizzled related protein 2)
- SFTPD (surfactant protein D)
- SHE (Src homology 2 domain containing E)
- SHROOM4 (shroom family member 4)
- SLC6A1 (solute carrier family 6 member 1)
- SLIT2 (slit guidance ligand 2)
- SMOC2 (SPARC related modular calcium binding 2)
- SNAI2 (snail family transcriptional repressor 2)
- SPARCL1 (SPARC like 1)
- TDRD10 (tudor domain containing 10)
- TEK (TEK receptor tyrosine kinase)
- TIE1 (tyrosine kinase with immunoglobulin like and EGF like domains 1)
- TJP2 (tight junction protein 2)
- TMEM100 (transmembrane protein 100)
- VWF (von Willebrand factor)
